# Syt1

Organism: Mus musculus
Source: miEAA, miRTarBase mature

microRNAs (8):
- mmu-miR-17-5p
- mmu-miR-19b-3p
- mmu-miR-24-3p
- mmu-miR-301b-3p
- mmu-miR-324-3p
- mmu-miR-34a-5p
- mmu-miR-34b-5p
- mmu-miR-7b-5p
